NSC88915
Homo sapiens, DSigDB

Evidence: ChEMBL activity

Targets (1):
- TDP1 (tyrosyl-DNA phosphodiesterase 1)
